microRNA set: basal RNA polymerase II transcription machinery binding (GO:0001099)
Species: Homo sapiens
Database: miEAA, GO Annotations indirect mature

microRNAs (57):
- hsa-miR-124-3p
- hsa-miR-3127-3p
- hsa-miR-302f
- hsa-miR-4802-5p
- hsa-miR-219b-3p
- hsa-miR-6840-3p
- hsa-miR-106a-5p
- hsa-miR-6880-5p
- hsa-miR-6864-5p
- hsa-miR-6832-3p
- hsa-miR-302d-5p
- hsa-miR-665
- hsa-miR-548c-3p
- hsa-miR-8082
- hsa-miR-3646
- hsa-miR-6756-3p
- hsa-miR-6126
- hsa-miR-1252-5p
- hsa-miR-17-5p
- hsa-miR-3609
- hsa-miR-5590-3p
- hsa-miR-3689d
- hsa-miR-4534
- hsa-miR-20a-5p
- hsa-miR-34a-5p
- hsa-miR-526b-3p
- hsa-miR-7-5p
- hsa-miR-6826-3p
- hsa-miR-4280
- hsa-miR-298
- hsa-miR-1252-3p
- hsa-miR-376a-2-5p
- hsa-miR-142-5p
- hsa-let-7b-5p
- hsa-miR-30c-5p
- hsa-miR-519d-3p
- hsa-miR-4635
- hsa-miR-5004-3p
- hsa-miR-570-3p
- hsa-miR-1910-3p
- hsa-miR-6734-3p
- hsa-miR-6134
- hsa-miR-93-5p
- hsa-miR-20b-5p
- hsa-miR-7850-5p
- hsa-miR-5582-3p
- hsa-miR-6851-5p
- hsa-miR-4796-3p
- hsa-miR-302b-5p
- hsa-miR-7847-3p
- hsa-miR-548ah-5p
- hsa-miR-6511a-5p
- hsa-miR-3190-3p
- hsa-miR-6077
- hsa-miR-3935
- hsa-miR-2681-3p
- hsa-miR-106b-5p
